Neisseria gonorrhoeae Enoyl-[acyl-carrier-protein] reductase (Neisseria fabI)
Therapeutic Target Database, preclinical target

EC number: EC 1.3.1.9

Drugs by highest clinical status
Preclinical: Debio1453
